ATORVASTATIN CALCIUM
Homo sapiens, DSigDB

Evidence: PubChem bioassay activity

Targets (6):
- CYP19A1 (cytochrome P450 family 19 subfamily A member 1)
- NR3C1 (nuclear receptor subfamily 3 group C member 1): Potency 9.4145 uM
- PPARG (peroxisome proliferator activated receptor gamma)
- NFE2L2 (NFE2 like bZIP transcription factor 2): Potency 13.183 uM
- ESR1 (estrogen receptor 1): Potency 29.8493 uM
- TDP1 (tyrosyl-DNA phosphodiesterase 1): Potency 14.9631 uM
